Organism: Homo sapiens
Source: Rat Genome Database disease ontology annotations
Evidence codes: EXP inferred from experiment; IAGP association of genotype and phenotype

Genes annotated directly (23):
- COLQ (collagen like tail subunit of asymmetric acetylcholinesterase): IAGP from ClinVar PMID:25741868
- DES (desmin): IAGP from ClinVar PMID:25741868
- GH1 (growth hormone 1): IAGP from ClinVar
- HERC2 (HECT and RLD domain containing E3 ubiquitin protein ligase 2): IAGP from ClinVar PMID:25741868
- KCNJ11 (potassium inwardly rectifying channel subfamily J member 11): IAGP from ClinVar PMID:25741868
- KIF1A (kinesin family member 1A): IAGP from ClinVar PMID:25741868
- MGME1 (mitochondrial genome maintenance exonuclease 1): EXP from CTD PMID:23313956
- MT-CO1 (mitochondrially encoded cytochrome c oxidase I): IAGP from ClinVar
- MT-TN (mitochondrially encoded tRNA asparagine): IAGP from ClinVar; IAGP from ClinVar PMID:10332045; IAGP from ClinVar PMID:11335700; 1 more
- MTO1 (mitochondrial tRNA translation optimization 1): IAGP from ClinVar
- NGLY1 (N-glycanase 1): IAGP from ClinVar PMID:24651605; IAGP from ClinVar PMID:25741868
- NPC1 (NPC intracellular cholesterol transporter 1): EXP from CTD PMID:21273508
- PLA2G6 (phospholipase A2 group VI): IAGP from ClinVar PMID:25741868
- POLG (DNA polymerase gamma, catalytic subunit): IAGP from ClinVar PMID:11431686; IAGP from ClinVar PMID:12565911; IAGP from ClinVar PMID:25741868
- RLIM (ring finger protein, LIM domain interacting): IAGP from ClinVar PMID:25741868
- RRM2B (ribonucleotide reductase regulatory TP53 inducible subunit M2B): IAGP from ClinVar PMID:21951382; IAGP from ClinVar PMID:23107649
- RTN4IP1 (reticulon 4 interacting protein 1): IAGP from ClinVar PMID:28492532
- RYR1 (ryanodine receptor 1): IAGP from ClinVar PMID:25741868
- SLC30A9 (solute carrier family 30 member 9): IAGP from ClinVar PMID:25741868
- SPG7 (SPG7 matrix AAA peptidase subunit, paraplegin): IAGP from ClinVar PMID:25741868
- TARDBP (TAR DNA binding protein): IAGP from ClinVar PMID:18309045
- TWNK (twinkle mtDNA helicase): IAGP from ClinVar PMID:25741868; IAGP from ClinVar PMID:27551684
- VLDLR (very low density lipoprotein receptor): IAGP from ClinVar PMID:25741868

Further genes annotated to more specific terms (55):
- ABCA2 (ATP binding cassette subfamily A member 2)
- ACKR3 (atypical chemokine receptor 3)
- COL25A1 (collagen type XXV alpha 1 chain)
- CTNNA1 (catenin alpha 1)
- DCC (DCC netrin 1 receptor)
- DGUOK (deoxyguanosine kinase)
- DNA2 (DNA replication helicase/nuclease 2)
- EIF2AK3 (eukaryotic translation initiation factor 2 alpha kinase 3)
- FBN2 (fibrillin 2)
- FGF21 (fibroblast growth factor 21)
- IL1A (interleukin 1 alpha)
- IL1B (interleukin 1 beta)
- KIF21A (kinesin family member 21A)
- MAP2K6 (mitogen-activated protein kinase kinase 6)
- MAPT (microtubule associated protein tau)
- MOBP (myelin associated oligodendrocyte basic protein)
- MT-TI (mitochondrially encoded tRNA isoleucine)
- MT-TL1 (mitochondrially encoded tRNA leucine 1 (UUA/G))
- MT-TS1 (mitochondrially encoded tRNA serine 1 (UCN))
- MT-TY (mitochondrially encoded tRNA tyrosine)
- MYF5 (myogenic factor 5)
- MYH10 (myosin heavy chain 10)
- MYH2 (myosin heavy chain 2)
- MYHAS (myosin heavy chain gene cluster antisense RNA)
- NAT2 (N-acetyltransferase 2)
- NEK9 (NIMA related kinase 9)
- NES (nestin)
- OGG1 (8-oxoguanine DNA glycosylase)
- PHOX2A (paired like homeobox 2A)
- PIEZO2 (piezo type mechanosensitive ion channel component 2)
- POLG2 (DNA polymerase gamma 2, accessory subunit)
- POLGARF (POLG alternative reading frame)
- PPARGC1A (PPARG coactivator 1 alpha)
- PRICKLE2 (prickle planar cell polarity protein 2)
- RNASEH1 (ribonuclease H1)
- ROBO3 (roundabout guidance receptor 3)
- RRM1 (ribonucleotide reductase catalytic subunit M1)
- SALL4 (spalt like transcription factor 4)
- SLC25A4 (solute carrier family 25 member 4)
- SOD1 (superoxide dismutase 1)
- SOD2 (superoxide dismutase 2)
- SRPK3 (SRSF protein kinase 3)
- SRSF2 (serine and arginine rich splicing factor 2)
- STX6 (syntaxin 6)
- TFAM (transcription factor A, mitochondrial)
- TK2 (thymidine kinase 2)
- TOP3A (DNA topoisomerase III alpha)
- TRA2B (transformer 2 beta homolog)
- TTN (titin)
- TUBA1A (tubulin alpha 1a)
- TUBA1B (tubulin alpha 1b)
- TUBB (tubulin beta class I)
- TUBB3 (tubulin beta 3 class III)
- WNT8A (Wnt family member 8A)
- ZC4H2 (zinc finger C4H2-type containing)

Disease: ophthalmoplegia
Paralysis of one or more of the ocular muscles due to disorders of the eye muscles, neuromuscular junction, supporting soft tissue, tendons, or innervation to the muscles.
Identifier: DOID:539
Synonyms: External Ophthalmoplegia; external ophthalmoplegias; extraocular muscle paralysis; eye movement paralysis; Internal Ophthalmoplegia; Internal Ophthalmoplegias
Parent terms: is a ocular motility disease; is a Paralysis
Child terms with annotated genes: Wieacker-Wolff syndrome (1); mitochondrial DNA depletion syndrome 11 (1); congenital fibrosis of the extraocular muscles (13); congenital myopathy 6 (2); congenital myopathy 1B (3); sensory ataxic neuropathy, dysarthria, and ophthalmoparesis (5); IVIC syndrome (1); distal arthrogryposis type 5 (1); chronic progressive external ophthalmoplegia (25); progressive supranuclear palsy (11); OPHTHALMOPLEGIA, EXTERNAL, WITH RIB AND VERTEBRAL ANOMALIES (1); ARTHROGRYPOSIS, PERTHES DISEASE, AND UPWARD GAZE PALSY (1)
